Organism: Dictyostelium discoideum
Source: Gene Ontology annotations
Aspect: biological process
Evidence codes: IBA biological aspect of ancestor; IEA electronic annotation; ISS sequence or structural similarity

Genes annotated directly (3):
- ranB (GTP-binding nuclear protein Ran): involved in, IEA
- eIF6 (eukaryotic translation initiation factor 6): involved in, IBA
- DDB_G0294292 (unclassified GTPase): acts upstream of or within, ISS | involved in, IBA

Further genes annotated to more specific terms (10):
- DDB_G0269502 (hypothetical protein)
- DDB_G0269722 (hypothetical protein)
- DDB_G0276255 (hypothetical protein)
- DDB_G0279039 (hypothetical protein)
- ltv1 (hypothetical protein)
- nmd3 (60S ribosomal export protein)
- nvl (AAA ATPase domain-containing protein)
- ranA (GTP-binding nuclear protein Ran)
- sdad1 (SDA1 domain-containing protein)
- xpo1 (chromosome region maintenance protein 1)

GO term: ribosomal subunit export from nucleus
The directed movement of a ribosomal subunit from the nucleus into the cytoplasm.
Identifier: GO:0000054
Synonyms: ribosomal subunit export from cell nucleus; ribosomal subunit export out of nucleus; ribosomal subunit transport from nucleus to cytoplasm; ribosomal subunit-nucleus export
Parent terms: is a ribosome localization; is a nuclear export; is a establishment of organelle localization; part of ribosome biogenesis
Child terms with annotated genes: ribosomal large subunit export from nucleus (8); ribosomal small subunit export from nucleus (7)
